# PMC2834863__F1

Organism: Homo sapiens
Source: Harmonizome dataset PFOCR Pathway Figure Associations 2023
Set type: pathway

Transforming growth factor beta (TGFB) and inflammation in cancer (Pathway Figure Optical Character Recognition, )

Genes (17):
CDC42 DAXX MAP3K1 MMP9 PLG RHO SKI SMAD1 SMAD2 SMAD3 SMAD4 SMAD5 SMAD7 SMURF1 SMURF2 STRAP TRAF6

Study: PMC2834863
Link: https://pfocr.wikipathways.org/figures/PMC2834863__F1.html
